TG(20:5(5Z,8Z,11Z,14Z,17Z)/14:0/20:5(5Z,8Z,11Z,14Z,17Z))
Homo sapiens, Harmonizome dataset HMDB Metabolites of Enzymes

Link: http://www.hmdb.ca/metabolites/HMDB55685
Set type: metabolite
Association: protein-metabolite associations by manual literature curation
Measurement: association by literature curation

Genes (34):
MOGAT1, PNPLA3, DGAT2, APOA1, CD36, APOB, P4HB, CES1, MGLL, CEL, LIPG, PLB1, PNLIP, APOA4, MOGAT3, LIPF, APOA5, CETP, MOGAT2, APOE, LIPE, LIPA, SLC27A1, CPT1A, APOC3,
LPL, CPT1B, CPT2, LIPC, MTTP, PNLIPRP1, PNPLA4, PNLIPRP2, DGAT1
